Organism: Homo sapiens
Source: DisGeNET, all sources
Class: Disease or Syndrome

Score 0.3 or more (14):
INS PDX1 GCK HNF4A NEUROD1 HNF1A KCNJ11 PAX4 BLK KLF11 HNF1B CEL APPL1 ABCC8

Score 0.1 to 0.3 (3):
TGM2, MAFA, CERKL

Score below 0.1, mostly text-mined (88):
TCF7, ADA, CRP, GAD1, INSR, HK1, PDHX, GCG, GCKR, GLP1R, FOXA2, PLCG1, PSMD9, SLC2A1, NEUROG3, APOM, PPP1R3B, RFX6, AKT2, ALB, APOB, APOC3, APRT, ASIP, ATM,
FXYD2, BAD, BRAF, BRCA2, CD36, CREBBP, EGF, FABP1, FANCD2, FBN2, FBP1, FOLR1, FOLR2, GATA6, GGT1, GHRH, GIP, GPD1, ONECUT1, IAPP, IL6R, ISL1, KCNC4, KCNJ1, LEPR,
MFAP1, MTNR1B, NKX6-1, PCBD1, PCK1, PPARA, PRKG1, PSEN1, PTPRN, MAP4K2, SCT, SLC2A2, SERPINA7, NR2F2, WFS1, TNDM, ECB2, IL18R1, FUBP1, EIF2AK3, EBI3, SLC19A2, SACM1L, PASK, PTPN22,
CYB5R4, RAB14, SLC30A10, NEUROD4, EHMT1, MED25, SLC30A8, GGTLC5P, GGTLC3, GGT2P, GGTLC4P, ZGLP1, LOC102723407

Disease: Maturity onset diabetes mellitus in young
UMLS: C0342276
